cytosol (GO:0005829)
Gallus gallus, miEAA, GO Annotations indirect mature

microRNAs (3):
gga-miR-146b-3p, gga-miR-21-5p, gga-miR-2131-5p
